# SOSS complex

Organism: Danio rerio
Source: Gene Ontology annotations
Aspect: cellular component
Evidence codes: IBA biological aspect of ancestor; IEA electronic annotation; ISS sequence or structural similarity

A protein complex that functions downstream of the MRN complex to promote DNA repair and the G2/M checkpoint. The SOSS complex associates with single-stranded DNA at DNA lesions and is composed of SOSS-B (SOSS-B1/OBFC2B or SOSS-B2/OBFC2A), SOSS-A/INTS3 and SOSS-C/C9orf80.

Genes annotated directly (4):
- inip (ints3 and nabp interacting protein): part of, IEA; ISS; IBA
- ints3 (integrator complex subunit 3): part of, ISS
- nabp1a (nucleic acid binding protein 1a): part of, ISS; IBA
- nabp2 (nucleic acid binding protein 2): part of, IBA

Identifier: GO:0070876
Parent terms: is a nuclear protein-containing complex
